Organism: Rattus norvegicus
Source: Gene Ontology annotations
Aspect: biological process
Evidence codes: IBA biological aspect of ancestor; IEA electronic annotation; ISO sequence orthology

Genes annotated directly (5):
- Mfap2 (microfibril associated protein 2): involved in, IBA; ISO
- Efemp1 (EGF-like fibulin extracellular matrix protein 1): involved in, ISO
- Mfap5 (microfibril associated protein 5): involved in, IBA
- Fbn2 (fibrillin 2): involved in, IEA; ISO
- Fbn1 (fibrillin 1): involved in, IEA; ISO

Genes annotated directly: acts upstream of or within, ISO (6):
Aldh1a1, Rarb, Vax2, Aldh1a3, Rarg, Foxl2

Further genes annotated to more specific terms (26):
- Arid1a (AT-rich interaction domain 1A)
- Bmp7 (bone morphogenetic protein 7)
- Cited2 (Cbp/p300 interacting transactivator with ED-rich tail 2)
- Cryaa (crystallin, alpha A)
- Foxf2 (forkhead box F2)
- Frs2 (fibroblast growth factor receptor substrate 2)
- Fzd5 (frizzled class receptor 5)
- Hipk1 (homeodomain interacting protein kinase 1)
- Hipk2 (homeodomain interacting protein kinase 2)
- Ihh (Indian hedgehog signaling molecule)
- Kdm2b (lysine demethylase 2B)
- Lrp6 (LDL receptor related protein 6)
- Pax2 (paired box 2)
- Pax6 (paired box 6)
- Phactr4 (phosphatase and actin regulator 4)
- Prox1 (prospero homeobox 1)
- Six3 (SIX homeobox 3)
- Sox11 (SRY-box transcription factor 11)
- Sp1 (Sp1 transcription factor)
- Sp3 (Sp3 transcription factor)
- Stra6 (signaling receptor and transporter of retinol STRA6)
- Tbx2 (T-box transcription factor 2)
- Tfap2a (transcription factor AP-2 alpha)
- Th (tyrosine hydroxylase)
- Twist1 (twist family bHLH transcription factor 1)
- Zeb1 (zinc finger E-box binding homeobox 1)

GO term: embryonic eye morphogenesis
The process occurring in the embryo by which the anatomical structures of the post-embryonic eye are generated and organized.
Identifier: GO:0048048
Parent terms: is a embryonic organ morphogenesis; is a eye morphogenesis
Child terms with annotated genes: embryonic camera-type eye morphogenesis (28)
